# L-aspartate transmembrane transport

Organism: Pseudomonas aeruginosa PAO1
Source: Gene Ontology annotations
Aspect: biological process
Evidence codes: IBA biological aspect of ancestor

The directed movement of L-aspartate across a membrane by means of some agent such as a transporter or a pore.

Genes annotated directly (2):
- dctA (C4-dicarboxylate transport protein): involved in, IBA
- PA0119 (C4-dicarboxylate transporter DctA): involved in, IBA

Identifier: GO:0070778
Parent terms: is a aspartate transmembrane transport; is a L-alpha-amino acid transmembrane transport
